Organism: Saccharomyces cerevisiae S288C
Source: Gene Ontology annotations
Aspect: biological process
Evidence codes: IDA direct assay

Genes annotated directly (1):
- SYP1 (Syp1p): involved in, IDA PMID:19713939

Complexes and other annotated entities (1):
- SYP1 endocytic adapter complex: involved in, IDA PMID:19713939

GO term: unidimensional cell growth
The process in which a cell irreversibly increases in size in one [spatial] dimension or along one axis, resulting in the morphogenesis of the cell.
Identifier: GO:0009826
Synonyms: cell growth along one axis; cell growth in one dimension; cell morphogenesis by unidimensional growth; polar cell growth; polarized cell growth
Parent terms: is a cell morphogenesis; is a cell growth; is a developmental growth involved in morphogenesis
